Organism: Homo sapiens
Source: miEAA, miRWalk GO mature

microRNAs (14):
hsa-miR-101-3p, hsa-miR-143-3p, hsa-miR-148a-3p, hsa-miR-148b-3p, hsa-miR-18a-3p, hsa-miR-193b-3p, hsa-miR-194-5p, hsa-miR-29a-3p, hsa-miR-29b-3p, hsa-miR-29c-3p, hsa-miR-335-5p, hsa-miR-369-5p, hsa-miR-375-3p, hsa-miR-93-5p

microRNA set: GO0043045 dna methylation involved in embryo development
